# chondroitin sulfate binding

Organism: Rattus norvegicus
Source: Gene Ontology annotations
Aspect: molecular function
Evidence codes: IDA direct assay; IEA electronic annotation; ISO sequence orthology; ISS sequence or structural similarity

Binding to chondroitin sulfate, a glycosaminoglycan made up of two alternating monosaccharides: D-glucuronic acid (GlcA) and N-acetyl-D-galactosamine (GalNAc).

Genes annotated directly (5):
- Mdk (midkine): enables, ISS; IEA; ISO
- Dpysl3 (dihydropyrimidinase-like 3): enables, IDA PMID:12444086
- Ambp (alpha-1-microglobulin/bikunin precursor): enables, ISO
- Ptn (pleiotrophin): enables, ISO
- Impg1 (interphotoreceptor matrix proteoglycan 1): enables, ISS

Genes annotated directly: enables, ISS; ISO (4):
Ptprs, Rtn4r, Rtn4rl1, Agrn

Identifier: GO:0035374
Parent terms: is a glycosaminoglycan binding; is a sulfur compound binding
